Abnormal Distal Convoluted Tubule Morphology MP:0004757
Mus musculus, Enrichr library MGI Mammalian Phenotype Level 4 2024

Set type: genes associated with a phenotype
Resource: http://www.informatics.jax.org/

Genes (9):
Itga3, Bmp7, Clcnka, Pou3f3, Slc12a3, Psap, Tfcp2l1, Arhgdia, Klhl3
